Organism: Homo sapiens
Source: miEAA, NPInter mature

microRNAs (3):
hsa-miR-30d-3p, hsa-miR-125b-5p, hsa-miR-193b-3p

microRNA set: FAM60A
